Organism: Homo sapiens
Source: miEAA, miRBase Seed family mature

microRNAs (1):
- hsa-miR-651-5p

microRNA set: UUAGGAU
